# endometrial adenoacanthoma

Organism: Homo sapiens
Source: DisGeNET, all sources
Class: Neoplastic Process

Score 0.1 to 0.3 (7):
GPX3 IRF1 KRAS RRM2 EGFR FGFR2 PIK3R2

UMLS: C0279763
